VANDETANIB
Homo sapiens, Probes & Drugs

Targets (137):
- IRAK4 (interleukin 1 receptor associated kinase 4): biochemical pActivity 7.12
- PLK4 (polo like kinase 4): biochemical pActivity 6.21
- EPHA5 (EPH receptor A5): biochemical pActivity 6.62
- CHRNA4 (cholinergic receptor nicotinic alpha 4 subunit): biochemical pActivity 5.02
- ERBB3 (erb-b2 receptor tyrosine kinase 3): biochemical pActivity 6.8
- COQ8A (coenzyme Q8A): biochemical pActivity 5.35
- EPHA1 (EPH receptor A1): biochemical pActivity 6.64
- RIPK2 (receptor interacting serine/threonine kinase 2): biochemical pActivity 7.92
- CHRM3 (cholinergic receptor muscarinic 3): biochemical pActivity 4.62
- MAP4K3 (mitogen-activated protein kinase kinase kinase kinase 3): biochemical pActivity 5.82
- FRK (fyn related Src family tyrosine kinase): biochemical pActivity 6.54
- KIT (KIT proto-oncogene, receptor tyrosine kinase): biochemical pActivity 6.54
- SRC (SRC proto-oncogene, non-receptor tyrosine kinase): inhibitor; biochemical pActivity 7.16; drug target
- EPHB4 (EPH receptor B4): biochemical pActivity 6.28
- CDC42BPG (CDC42 binding protein kinase gamma): biochemical pActivity 5.66
- COQ8B (coenzyme Q8B): biochemical pActivity 5.77
- EPHA3 (EPH receptor A3): biochemical pActivity 5.7
- PTK6 (protein tyrosine kinase 6): inhibitor; biochemical pActivity 6.8
- EPHB1 (EPH receptor B1): biochemical pActivity 6.54
- CIT (citron rho-interacting serine/threonine kinase): biochemical pActivity 5.75
- ERBB4 (erb-b2 receptor tyrosine kinase 4): biochemical pActivity 6.32
- CSK (C-terminal Src kinase): biochemical pActivity 5.6
- EPHA7 (EPH receptor A7): biochemical pActivity 5.62
- MKNK2 (MAPK interacting serine/threonine kinase 2): biochemical pActivity 5.77
- HUNK (hormonally up-regulated Neu-associated kinase): biochemical pActivity 5.39
- RPS6KA6 (ribosomal protein S6 kinase A6): biochemical pActivity 6.62
- VEGFA (vascular endothelial growth factor A): inhibitor
- PRKAA1 (protein kinase AMP-activated catalytic subunit alpha 1): biochemical pActivity 5.26
- CHRM1 (cholinergic receptor muscarinic 1): biochemical pActivity 4.96
- ULK3 (unc-51 like kinase 3): biochemical pActivity 5.19
- KIF5B (kinesin family member 5B): cellular pActivity 6.4
- STK35 (serine/threonine kinase 35): biochemical pActivity 7.25
- RET (ret proto-oncogene): inhibitor; biochemical pActivity 7.47; cellular pActivity 5.56
- ABL2 (ABL proto-oncogene 2, non-receptor tyrosine kinase): biochemical pActivity 7.16
- MERTK (MER proto-oncogene, tyrosine kinase): biochemical pActivity 5.85
- PDGFRB (platelet derived growth factor receptor beta): biochemical pActivity 6.16
- MKNK1 (MAPK interacting serine/threonine kinase 1): biochemical pActivity 6.44
- MAP4K4 (mitogen-activated protein kinase kinase kinase kinase 4): biochemical pActivity 5.85
- FGFR1 (fibroblast growth factor receptor 1): biochemical pActivity 5.44
- FGFR2 (fibroblast growth factor receptor 2): biochemical pActivity 5.96
- MAP3K4 (mitogen-activated protein kinase kinase kinase 4): biochemical pActivity 5.42
- PHKG1 (phosphorylase kinase catalytic subunit gamma 1): biochemical pActivity 5.96
- LYN (LYN proto-oncogene, Src family tyrosine kinase): biochemical pActivity 6.96
- RPS6KB1 (ribosomal protein S6 kinase B1): biochemical pActivity 5.8
- DDR1 (discoidin domain receptor tyrosine kinase 1): biochemical pActivity 7.96
- HTR2B (5-hydroxytryptamine receptor 2B): cellular pActivity 4.85
- ADRA2A (adrenoceptor alpha 2A): cellular pActivity 5.68
- YES1 (YES proto-oncogene 1, Src family tyrosine kinase): biochemical pActivity 6.92
- TEK (TEK receptor tyrosine kinase): inhibitor; biochemical pActivity 5.8
- TIE1 (tyrosine kinase with immunoglobulin like and EGF like domains 1): biochemical pActivity 5.82
- SIK3 (SIK family kinase 3): biochemical pActivity 5.41
- IRAK1 (interleukin 1 receptor associated kinase 1): biochemical pActivity 5.92
- MAP2K5 (mitogen-activated protein kinase kinase 5): biochemical pActivity 7.31
- ADORA3 (adenosine A3 receptor): biochemical pActivity 4.64
- MET (MET proto-oncogene, receptor tyrosine kinase): biochemical pActivity 5.24
- ACVRL1 (activin A receptor like type 1): biochemical pActivity 6.33
- RPS6KA1 (ribosomal protein S6 kinase A1): biochemical pActivity 6.4
- HCK (HCK proto-oncogene, Src family tyrosine kinase): biochemical pActivity 6.44
- DDR2 (discoidin domain receptor tyrosine kinase 2): biochemical pActivity 6.5
- AURKB (aurora kinase B): biochemical pActivity 5.6
- ABL1 (ABL proto-oncogene 1, non-receptor tyrosine kinase): biochemical pActivity 7.07
- ERBB2 (erb-b2 receptor tyrosine kinase 2): biochemical pActivity 5.58
- ALK (ALK receptor tyrosine kinase): biochemical pActivity 5.68
- ADRA2C (adrenoceptor alpha 2C): biochemical pActivity 6.07
- BTK (Bruton tyrosine kinase): biochemical pActivity 5.84
- ADRA2B (adrenoceptor alpha 2B): biochemical pActivity 6.17
- EPHA8 (EPH receptor A8): biochemical pActivity 7.04
- LCK (LCK proto-oncogene, Src family tyrosine kinase): biochemical pActivity 7.4
- RIPK4 (receptor interacting serine/threonine kinase 4): biochemical pActivity 6.21
- PHKG2 (phosphorylase kinase catalytic subunit gamma 2): biochemical pActivity 5.06
- SLC6A4 (solute carrier family 6 member 4): biochemical pActivity 5.47
- CSNK1E (casein kinase 1 epsilon): biochemical pActivity 5.52
- MAPK6 (mitogen-activated protein kinase 6): biochemical pActivity 5.82
- EPHA6 (EPH receptor A6): biochemical pActivity 7.3
- FLT3 (fms related receptor tyrosine kinase 3): biochemical pActivity 6.07
- LTK (leukocyte receptor tyrosine kinase): biochemical pActivity 6.26
- CDC42BPA (CDC42 binding protein kinase alpha): biochemical pActivity 5.58
- BCR (BCR activator of RhoGEF and GTPase): biochemical pActivity 6.06
- DRD3 (dopamine receptor D3): biochemical pActivity 4.7
- MINK1 (misshapen like kinase 1): biochemical pActivity 5.47
- MAP3K20 (mitogen-activated protein kinase kinase kinase 20): biochemical pActivity 5.29
- SLC6A3 (solute carrier family 6 member 3): biochemical pActivity 4.85
- FGR (FGR proto-oncogene, Src family tyrosine kinase): biochemical pActivity 6.57
- FLT4 (fms related receptor tyrosine kinase 4): biochemical pActivity 6.52
- ACVR1 (activin A receptor type 1): biochemical pActivity 6.82
- CDC42BPB (CDC42 binding protein kinase beta): biochemical pActivity 5.6
- MAP2K1 (mitogen-activated protein kinase kinase 1): biochemical pActivity 5.75
- CHRM2 (cholinergic receptor muscarinic 2): cellular pActivity 4.68
- FGFR3 (fibroblast growth factor receptor 3): biochemical pActivity 5.8
- TXK (TXK tyrosine kinase): biochemical pActivity 5.43
- MAP3K19 (mitogen-activated protein kinase kinase kinase 19): biochemical pActivity 6.01
- KCNH2 (potassium voltage-gated channel subfamily H member 2): biochemical pActivity 6.45
- STK33 (serine/threonine kinase 33): biochemical pActivity 5.85
- CCDC6 (coiled-coil domain containing 6): biochemical pActivity 7.7
- MAP4K1 (mitogen-activated protein kinase kinase kinase kinase 1): biochemical pActivity 5.26
- HRH1 (histamine receptor H1): biochemical pActivity 6.55; cellular pActivity 5.88
- AURKC (aurora kinase C): biochemical pActivity 5.82
- STK10 (serine/threonine kinase 10): biochemical pActivity 7.09
- TNIK (TRAF2 and NCK interacting kinase): biochemical pActivity 5.64
- TNNI3K (TNNI3 interacting kinase): biochemical pActivity 5.55
- CDK7 (cyclin dependent kinase 7): biochemical pActivity 5.39
- FYN (FYN proto-oncogene, Src family tyrosine kinase): biochemical pActivity 6.32
- SIK2 (salt inducible kinase 2): biochemical pActivity 6.37
- GAK (cyclin G associated kinase): biochemical pActivity 7.07
- AXL (AXL receptor tyrosine kinase): biochemical pActivity 6.6
- SIK1 (salt inducible kinase 1): biochemical pActivity 5.72
- STK32A (serine/threonine kinase 32A): biochemical pActivity 5.3
- EGFR (epidermal growth factor receptor): inhibitor; biochemical pActivity 6.52; cellular pActivity 6.42
- ROCK2 (Rho associated coiled-coil containing protein kinase 2): biochemical pActivity 6.22
- MAP2K2 (mitogen-activated protein kinase kinase 2): biochemical pActivity 5.96
- ADRA1A (adrenoceptor alpha 1A): cellular pActivity 4.66
- HTR2A (5-hydroxytryptamine receptor 2A): cellular pActivity 4.85
- SRMS (src-related kinase lacking C-terminal regulatory tyrosine and N-terminal myristylation sites): biochemical pActivity 5.72
- EPHB2 (EPH receptor B2): biochemical pActivity 6.36
- TYRO3 (TYRO3 protein tyrosine kinase): biochemical pActivity 7.03
- MAPK14 (mitogen-activated protein kinase 14): biochemical pActivity 5.6
- MAP4K5 (mitogen-activated protein kinase kinase kinase kinase 5): biochemical pActivity 6.35
- RORC (RAR related orphan receptor C): biochemical pActivity 4.45
- CSF1R (colony stimulating factor 1 receptor): biochemical pActivity 5.92
- TESK1 (testis associated actin remodelling kinase 1): biochemical pActivity 5.43
- BLK (BLK proto-oncogene, Src family tyrosine kinase): biochemical pActivity 7.18
- KDR (kinase insert domain receptor): inhibitor; biochemical pActivity 8.0; cellular pActivity 6.48
- MAP4K2 (mitogen-activated protein kinase kinase kinase kinase 2): biochemical pActivity 5.8
- EPHA2 (EPH receptor A2): biochemical pActivity 5.96
- HRH3 (histamine receptor H3): biochemical pActivity 5.68
- ABCG2 (ATP binding cassette subfamily G member 2 (JR blood group)): cellular pActivity 6.7
- BMPR1B (bone morphogenetic protein receptor type 1B): biochemical pActivity 6.62
- FLT1 (fms related receptor tyrosine kinase 1): biochemical pActivity 7.0
- PDGFRA (platelet derived growth factor receptor alpha): biochemical pActivity 6.64
- LRRK2 (leucine rich repeat kinase 2): biochemical pActivity 5.7
- EPHA4 (EPH receptor A4): biochemical pActivity 5.8
- MST1R (macrophage stimulating 1 receptor): biochemical pActivity 5.47
- SLK (STE20 like kinase): biochemical pActivity 7.02
- HTT (huntingtin): biochemical pActivity 4.9
- EPHB6 (EPH receptor B6): biochemical pActivity 7.12
- FGFR4 (fibroblast growth factor receptor 4): biochemical pActivity 5.64
- GHSR (growth hormone secretagogue receptor): biochemical pActivity 4.58
